Organism: Homo sapiens
Source: miEAA, GO Annotations indirect mature

microRNAs (57):
hsa-miR-1183, hsa-miR-1271-5p, hsa-miR-182-5p, hsa-miR-18a-5p, hsa-miR-18b-5p, hsa-miR-192-5p, hsa-miR-203a-3p, hsa-miR-215-5p, hsa-miR-224-3p, hsa-miR-2467-3p, hsa-miR-320a-3p, hsa-miR-320b, hsa-miR-320c, hsa-miR-320d, hsa-miR-331-3p, hsa-miR-33b-3p, hsa-miR-34b-3p, hsa-miR-34c-3p, hsa-miR-3613-3p, hsa-miR-3646, hsa-miR-3662, hsa-miR-3678-3p, hsa-miR-371a-3p, hsa-miR-371b-3p, hsa-miR-3919,
hsa-miR-4429, hsa-miR-4475, hsa-miR-4635, hsa-miR-4639-5p, hsa-miR-4705, hsa-miR-4735-3p, hsa-miR-488-3p, hsa-miR-5000-5p, hsa-miR-515-3p, hsa-miR-519e-3p, hsa-miR-522-3p, hsa-miR-548aa, hsa-miR-548ac, hsa-miR-548ap-3p, hsa-miR-548bb-3p, hsa-miR-548d-3p, hsa-miR-548h-3p, hsa-miR-548t-3p, hsa-miR-548z, hsa-miR-5579-5p, hsa-miR-5696, hsa-miR-579-3p, hsa-miR-6080, hsa-miR-6512-5p, hsa-miR-664b-3p,
hsa-miR-6741-5p, hsa-miR-6853-3p, hsa-miR-6892-5p, hsa-miR-7150, hsa-miR-7706, hsa-miR-885-5p, hsa-miR-96-5p

microRNA set: neurofilament cytoskeleton (GO:0060053)
